GO0032387 negative regulation of intracellular transport
Homo sapiens, miEAA, miRWalk GO mature

microRNAs (10):
hsa-miR-132-3p, hsa-miR-222-3p, hsa-miR-26b-5p, hsa-miR-30d-5p, hsa-miR-34a-5p, hsa-miR-34c-5p, hsa-miR-455-3p, hsa-miR-7-5p, hsa-miR-9-5p, hsa-miR-92a-3p
